Organism: Homo sapiens
Source: Harmonizome dataset ENCODE Transcription Factor Targets (part 2 of 4)
Set type: transcription factor
Association: target gene-transcription factor associations by binding of transcription factor near transcription start site of gene
Measurement: transcription factor DNA-binding by ChIP-seq

Genes, continued:
CLMB, CLMN, CLMP, CLN3, CLN5, CLN6, CLN8, CLNS1A, CLOCK, CLP1, CLPB, CLPP, CLPS, CLPSL1, CLPSL2, CLPTM1, CLPTM1L, CLPX, CLRN1, CLRN1-AS1, CLSPN, CLSTN1, CLSTN2, CLSTN3, CLTA,
CLTB, CLTC, CLTCL1, CLU, CLUH, CLUHP3, CLUL1, CLVS1, CLVS2, CLXN, CLYBL, CMA1, CMAS, CMBL, CMC1, CMC2, CMC4, CMIP, CMKLR1, CMPK1, CMPK2, CMSS1, CMTM2, CMTM3, CMTM4,
CMTM5, CMTM6, CMTM7, CMTM8, CMTR1, CMTR2, CMYA5, CNBD1, CNBP, CNDP1, CNDP2, CNEP1R1, CNFN, CNGA2, CNGA3, CNGA4, CNGB1, CNIH1, CNIH2, CNIH3, CNIH4, CNKSR1, CNKSR2, CNKSR3, CNMD,
CNN1, CNN2, CNN3, CNNM1, CNNM2, CNNM3, CNNM4, CNOT1, CNOT10, CNOT11, CNOT2, CNOT3, CNOT4, CNOT6, CNOT6L, CNOT7, CNOT8, CNP, CNPPD1, CNPY1, CNPY2, CNPY3, CNPY4, CNR1, CNR2,
CNRIP1, CNST, CNTD1, CNTFR, CNTLN, CNTN1, CNTN2, CNTN4, CNTN5, CNTNAP1, CNTNAP2, CNTNAP5, CNTROB, COA1, COA3, COA4, COA5, COA6, COA7, COA8, COASY, COBL, COBLL1, COCH, COG1,
COG2, COG3, COG4, COG5, COG6, COG7, COG8, COIL, COL11A1, COL12A1, COL13A1, COL14A1, COL15A1, COL16A1, COL18A1, COL18A1-AS1, COL19A1, COL1A1, COL1A2, COL20A1, COL21A1, COL22A1, COL23A1, COL24A1, COL25A1,
COL26A1, COL27A1, COL2A1, COL4A1, COL4A2, COL4A3, COL4A4, COL4A5, COL4A6, COL5A1, COL5A2, COL5A3, COL6A1, COL6A2, COL6A4P1, COL6A5, COL7A1, COL8A1, COL8A2, COL9A2, COL9A3, COLCA1, COLEC11, COLEC12, COLGALT1,
COLGALT2, COLQ, COMMD1, COMMD10, COMMD2, COMMD3, COMMD3-BMI1, COMMD4, COMMD5, COMMD6, COMMD7, COMMD8, COMMD9, COMP, COMT, COMTD1, COPA, COPB1, COPB2, COPE, COPG1, COPG2, COPRS, COPS2, COPS3,
COPS4, COPS5, COPS6, COPS7A, COPS7B, COPS8, COPS9, COPZ1, COPZ2, COQ10A, COQ10B, COQ2, COQ3, COQ4, COQ5, COQ6, COQ7, COQ8A, COQ8B, COQ9, CORIN, CORO1A, CORO1B, CORO1C, CORO2A,
CORO2B, CORO6, CORO7, CORO7-PAM16, CORT, COTL1, COX10, COX11, COX14, COX15, COX16, COX17, COX18, COX19, COX20, COX4I1, COX4I2, COX5A, COX5B, COX6A1, COX6A2, COX6B1, COX6B2, COX6C, COX7A2,
COX7A2L, COX7B, COX7C, COX8A, COX8C, COXFA4, COXFA4L2, COXFA4L3, CP, CPA1, CPA2, CPA4, CPA5, CPA6, CPAMD8, CPAP, CPB2, CPD, CPE, CPEB1, CPEB2, CPEB3, CPEB4, CPED1, CPLANE1,
CPLX1, CPLX2, CPLX3, CPN1, CPN2, CPNE1, CPNE2, CPNE3, CPNE4, CPNE5, CPNE6, CPNE7, CPNE8, CPNE9, CPOX, CPPED1, CPQ, CPS1, CPSF1, CPSF2, CPSF3, CPSF4, CPSF4L, CPSF6, CPSF7,
CPT1A, CPT1C, CPT2, CPTP, CPVL, CPXM1, CPZ, CR1, CR1L, CR2, CRABP1, CRABP2, CRACDL, CRACR2A, CRACR2B, CRADD, CRAMP1, CRAT, CRB2, CRB3, CRBN, CRCP, CREB1, CREB3, CREB3L1,
CREB3L2, CREB3L3, CREB3L4, CREBBP, CREBL2, CREBRF, CREBZF, CREG1, CREG2, CRELD1, CRELD2, CREM, CRH, CRHBP, CRHR2, CRIM1, CRIP1, CRIP2, CRIP3, CRIPT, CRISP3, CRISPLD1, CRISPLD2, CRK, CRKL,
CRLF1, CRLF3, CRLS1, CRMA, CRMP1, CRNDE, CROCC, CROCCP2, CROCCP3, CROT, CRPPA, CRTAC1, CRTAP, CRTC1, CRTC2, CRTC3, CRX, CRY1, CRY2, CRYAA, CRYAB, CRYBA2, CRYBA4, CRYBB1, CRYBB2P1,
CRYBG1, CRYBG2, CRYGA, CRYGC, CRYGD, CRYGN, CRYL1, CRYM, CRYZ, CRYZL1, CS, CSAD, CSAG1, CSDC2, CSDE1, CSE1L, CSF1, CSF2, CSF2RA, CSF2RB, CSF3, CSF3R, CSGALNACT2, CSK, CSKMT,
CSMD1, CSMD2, CSMD3, CSNK1A1, CSNK1D, CSNK1E, CSNK1G1, CSNK1G2, CSNK1G3, CSNK2A1, CSNK2A2, CSNK2A3, CSPG4, CSPG5, CSPP1, CSRNP1, CSRNP2, CSRNP3, CSRP1, CSRP2, CST3, CST5, CST6, CST8, CST9,
CSTB, CSTF1, CSTF2, CSTF2T, CSTF3, CSTPP1, CT55, CT62, CTAG2, CTAGE7P, CTBP1, CTBP1-DT, CTBP2, CTBS, CTC1, CTCF, CTCFL, CTDNEP1, CTDP1, CTDSP1, CTDSP2, CTDSPL, CTDSPL2, CTF1, CTH,
CTHRC1, CTIF, CTNNA1, CTNNA2, CTNNAL1, CTNNB1, CTNNBIP1, CTNNBL1, CTNND1, CTNND2, CTNS, CTPS1, CTPS2, CTR9, CTRC, CTRL, CTSA, CTSB, CTSC, CTSD, CTSE, CTSF, CTSG, CTSH, CTSK,
CTSL, CTSL3P, CTSLP8, CTSO, CTSV, CTSZ, CTTN, CTTNBP2, CTTNBP2NL, CTU1, CTU2, CTXN1, CTXN2, CUEDC1, CUEDC2, CUL1, CUL2, CUL3, CUL4A, CUL4B, CUL5, CUL7, CUL9, CUTA, CUTC,
CUX1, CUX2, CUZD1, CWC15, CWC22, CWC25, CWC27, CWF19L1, CWF19L2, CWH43, CX3CL1, CX3CR1, CXADR, CXCL1, CXCL12, CXCL14, CXCL16, CXCL17, CXCL2, CXCL3, CXCL5, CXCL6, CXCL8, CXCR3, CXCR4,
CXCR5, CXCR6, CXorf38, CXorf58, CXorf65, CXXC1, CXXC1P1, CXXC4, CXXC5, CYB561, CYB561A3, CYB561D1, CYB561D2, CYB5A, CYB5B, CYB5D1, CYB5D2, CYB5R1, CYB5R2, CYB5R3, CYB5R4, CYB5R5, CYBA, CYBC1, CYBRD1,
CYC1, CYCS, CYFIP1, CYFIP2, CYGB, CYLD, CYMP, CYP11A1, CYP11B1, CYP11B2, CYP1A1, CYP1B1, CYP20A1, CYP24A1, CYP26A1, CYP26B1, CYP26C1, CYP27A1, CYP27B1, CYP27C1, CYP2A13, CYP2A6, CYP2E1, CYP2J2, CYP2R1,
CYP2S1, CYP2U1, CYP2W1, CYP39A1, CYP3A43, CYP3A5, CYP46A1, CYP4A11, CYP4F11, CYP4F12, CYP4F22, CYP4F3, CYP4V2, CYP4X1, CYP51A1, CYP7A1, CYP7B1, CYP8B1, CYREN, CYRIA, CYRIB, CYS1, CYSLTR2, CYSRT1, CYSTM1,
CYTH1, CYTH2, CYTH3, CYTH4, CYTL1, CYTOR, CYYR1, CZIB, D21S2088E, D2HGDH, DAAM1, DAAM2, DAB1, DAB2, DACH1, DACH2, DACT1, DACT2, DACT3, DAD1, DAG1, DAGLA, DAGLB, DALRD3, DANCR,
DAND5, DAO, DAP, DAP3, DAPK1, DAPK2, DAPK3, DAPP1, DARS1, DARS2, DAW1, DAZAP1, DAZAP2, DBF4, DBF4B, DBH, DBI, DBIL5P, DBN1, DBNDD1, DBNDD2, DBNL, DBP, DBR1, DBT,
DBX1, DBX2, DCAF10, DCAF11, DCAF12, DCAF12L2, DCAF13, DCAF15, DCAF16, DCAF17, DCAF4, DCAF4L1, DCAF4L2, DCAF5, DCAF6, DCAF7, DCAF8, DCAKD, DCANP1, DCBLD1, DCBLD2, DCC, DCD, DCDC1, DCDC2B,
DCHS1, DCHS2, DCK, DCLK1, DCLK2, DCLK3, DCLRE1A, DCLRE1B, DCLRE1C, DCP1A, DCP1B, DCP2, DCPH1, DCPS, DCST1, DCST2, DCT, DCTD, DCTN1, DCTN2, DCTN3, DCTN4, DCTN5, DCTN6, DCTPP1,
DCUN1D1, DCUN1D2, DCUN1D3, DCUN1D4, DCUN1D5, DCX, DCXR, DDA1, DDAH1, DDAH2, DDB1, DDB2, DDC, DDHD1, DDHD2, DDI2, DDIAS, DDIT3, DDIT4, DDIT4L, DDN, DDOST, DDRGK1, DDX1, DDX10,
DDX11, DDX11L2, DDX12P, DDX17, DDX18, DDX19A, DDX19B, DDX20, DDX21, DDX23, DDX24, DDX25, DDX27, DDX28, DDX31, DDX39A, DDX39B, DDX3X, DDX41, DDX42, DDX46, DDX47, DDX49, DDX5, DDX50,
DDX51, DDX52, DDX54, DDX55, DDX56, DDX59, DDX6, DDX60, DDX60L, DEAF1, DECR1, DECR2, DEDD, DEDD2, DEF6, DEF8, DEFA6, DEFB115, DEFB118, DEFB119, DEFB124, DEFB129, DEFB132, DEGS1, DEGS2,
DEK, DELE1, DEMA1, DENND10, DENND10P1, DENND11, DENND1A, DENND1B, DENND1C, DENND2A, DENND2C, DENND3, DENND4A, DENND4B, DENND5A, DENND5B, DENND6A, DENND6B, DENR, DEPDC1, DEPDC1B, DEPDC4, DEPDC5, DEPDC7, DEPP1,
DEPTOR, DERA, DERL1, DERL2, DERL3, DES, DESI1, DESI2, DET1, DEUP1, DEXI, DFFA, DFFB, DGAT1, DGAT2, DGAT2L6, DGCR2, DGCR5, DGCR6, DGCR6L, DGCR8, DGKA, DGKD, DGKE, DGKG,
DGKH, DGKI, DGKK, DGKQ, DGKZ, DGLUCY, DGUOK, DHCR24, DHCR7, DHDDS, DHDH, DHFR, DHFR2, DHH, DHODH, DHPS, DHRS1, DHRS11, DHRS12, DHRS13, DHRS2, DHRS3, DHRS4, DHRS4-AS1, DHRS4L1,
DHRS4L2, DHRS7, DHRS7B, DHRSX, DHTKD1, DHX15, DHX29, DHX30, DHX32, DHX33, DHX34, DHX35, DHX36, DHX37, DHX38, DHX40, DHX57, DHX58, DHX8, DHX9, DIABLO, DIAPH1, DIAPH2, DIAPH3, DICER1,
DICER1-AS1, DIDO1, DIMT1, DIO1, DIO3, DIO3OS, DIP2A, DIP2B, DIP2C, DIPK1A, DIPK1B, DIPK1C, DIPK2A, DIPK2B, DIRAS1, DIRAS2, DIRAS3, DIRC3, DIS3, DIS3L, DIS3L2, DISC1, DISP1, DISP2, DIXDC1,
DKC1, DKFZP434A062, DKFZP434J0226, DKK1, DKK2, DKK3, DKK4, DKKL1, DLAT, DLC1, DLD, DLEC1, DLEU1, DLEU2, DLEU7, DLG1, DLG2, DLG3, DLG4, DLG5, DLGAP1, DLGAP2, DLGAP3, DLGAP4, DLGAP5,
DLK1, DLK2, DLL1, DLL3, DLL4, DLST, DLX1, DLX2, DLX3, DLX4, DLX5, DLX6, DMAC2, DMAC2L, DMAP1, DMBT1, DMBX1, DMC1, DMGDH, DMKN, DMPK, DMRT1, DMRT2, DMRT3, DMRTA1,
DMRTA2, DMRTC2, DMTF1, DMTN, DMWD, DMXL1, DMXL2, DNA2, DNAAF1, DNAAF11, DNAAF19, DNAAF2, DNAAF3, DNAAF4-CCPG1, DNAAF5, DNAAF8, DNAAF9, DNAH1, DNAH10, DNAH11, DNAH12, DNAH14, DNAH17, DNAH2, DNAH3,
DNAH6, DNAH7, DNAH8, DNAH9, DNAI1, DNAI2, DNAI7, DNAJA1, DNAJA2, DNAJA3, DNAJA4, DNAJB1, DNAJB11, DNAJB12, DNAJB13, DNAJB14, DNAJB2, DNAJB3P, DNAJB4, DNAJB5, DNAJB6, DNAJB8, DNAJB8-AS1, DNAJB9, DNAJC1,
DNAJC10, DNAJC11, DNAJC12, DNAJC13, DNAJC14, DNAJC15, DNAJC16, DNAJC17, DNAJC18, DNAJC19, DNAJC2, DNAJC21, DNAJC22, DNAJC24, DNAJC25, DNAJC25-GNG10, DNAJC27, DNAJC27-AS1, DNAJC28, DNAJC3, DNAJC30, DNAJC4, DNAJC5, DNAJC5B, DNAJC6,
DNAJC7, DNAJC8, DNAJC9, DNAJC9-AS1, DNAL1, DNAL4, DNALI1, DNASE1, DNASE1L1, DNASE1L2, DNASE1L3, DNASE2, DND1, DNER, DNHD1, DNLZ, DNM1, DNM1L, DNM1P46, DNM2, DNM3, DNMBP, DNMBP-AS1, DNMT1, DNMT3A,
DNMT3B, DNMT3L, DNPEP, DNPH1, DNTTIP1, DNTTIP2, DOC2A, DOC2B, DOC2GP, DOCK1, DOCK10, DOCK11, DOCK2, DOCK3, DOCK4, DOCK5, DOCK6, DOCK7, DOCK8, DOCK8-AS1, DOCK9, DOHH, DOK1, DOK3, DOK4,
DOK5, DOK6, DOK7, DOLK, DOLPP1, DONSON, DOP1A, DOP1B, DORIP1, DOT1L, DPAGT1, DPCD, DPEP1, DPEP2, DPEP3, DPF1, DPF2, DPF3, DPH1, DPH2, DPH3, DPH5, DPH6, DPH7, DPM1,
DPM2, DPM3, DPP10, DPP3, DPP4, DPP6, DPP7, DPP8, DPP9, DPPA2, DPPA4, DPPA5, DPY19L1, DPY19L2, DPY19L2P2, DPY19L2P3, DPY19L2P4, DPY19L3, DPY19L4, DPY30, DPYD, DPYSL2, DPYSL3, DPYSL4, DPYSL5,
DQX1, DR1, DRAM1, DRAM2, DRAP1, DRAXIN, DRC1, DRC10, DRC11, DRC12, DRC2, DRC3, DRC4, DRC7, DRC8, DRC9, DRD1, DRD2, DRD3, DRD4, DRD5, DRG1, DRG2, DRGX, DRICH1,
DROSHA, DSC1, DSC2, DSC3, DSCAM, DSCAM-AS1, DSCAML1, DSCC1, DSCR10, DSCR4, DSCR8, DSCR9, DSE, DSEL, DSG2, DSG3, DSN1, DSP, DSPP, DSTN, DSTYK, DTD1, DTD2, DTL, DTNA,
DTNB, DTNBP1, DTWD1, DTWD2, DTX1, DTX3, DTX3L, DTX4, DTYMK, DUOX1, DUOX2, DUOXA1, DUOXA2, DUS1L, DUS2, DUS3L, DUS4L, DUSP1, DUSP10, DUSP11, DUSP12, DUSP13B, DUSP14, DUSP15, DUSP16,
DUSP18, DUSP19, DUSP2, DUSP21, DUSP22, DUSP23, DUSP26, DUSP28, DUSP29, DUSP3, DUSP4, DUSP5, DUSP6, DUSP7, DUSP8, DUSP9, DUT, DVL1, DVL2, DVL3, DXO, DYDC1, DYDC2, DYM, DYNC1H1,
DYNC1I1, DYNC1I2, DYNC1LI1, DYNC1LI2, DYNC2H1, DYNC2LI1, DYNLL1, DYNLL2, DYNLRB1, DYNLRB2, DYNLT1, DYNLT3, DYRK1A, DYRK1B, DYRK2, DYRK3, DYSF, DZANK1, DZIP1, DZIP1L, DZIP3, E2F1, E2F2, E2F3, E2F4,
E2F5, E2F6, E2F7, E2F8, E4F1, EAF1, EAF2, EAPP, EARS2, EBAG9, EBF1, EBF3, EBF4, EBI3, EBNA1BP2, EBP, EBPL, ECD, ECE1, ECE2, ECEL1, ECEL1P2, ECH1, ECHDC1, ECHDC2,
ECHDC3, ECHS1, ECI1, ECI2, ECM1, ECPAS, ECRG4, ECSCR, ECSIT, ECT2L, EDA, EDA2R, EDARADD, EDC3, EDC4, EDEM1, EDEM2, EDEM3, EDF1, EDIL3, EDN1, EDN2, EDN3, EDNRA, EDRF1,
EEA1, EED, EEF1A1, EEF1A2, EEF1AKMT1, EEF1AKMT2, EEF1AKMT3, EEF1B2, EEF1D, EEF1DP3, EEF1E1, EEF1E1-BLOC1S5, EEF2, EEF2K, EEF2KMT, EEFSEC, EEIG1, EEIG2, EEPD1, EFCAB10, EFCAB11, EFCAB12, EFCAB13, EFCAB14, EFCAB6,
EFCAB7, EFCAB9, EFCC1, EFEMP1, EFEMP2, EFHB, EFHC1, EFHC2, EFHD1, EFHD2, EFL1, EFNA1, EFNA2, EFNA3, EFNA4, EFNA5, EFNB1, EFNB2, EFNB3, EFR3A, EFR3B, EFS, EFTUD2, EGF, EGFEM1P,
EGFL6, EGFL7, EGFLAM, EGFR, EGLN1, EGLN2, EGLN3, EGOT, EGR1, EGR2, EGR3, EGR4, EHBP1, EHBP1L1, EHD1, EHD2, EHD3, EHD4, EHF, EHHADH, EHMT1, EI24, EID1, EID2, EID2B,
EID3, EIF1, EIF1AD, EIF1AX, EIF1B, EIF2A, EIF2AK1, EIF2AK2, EIF2AK3, EIF2AK4, EIF2B1, EIF2B2, EIF2B3, EIF2B4, EIF2B5, EIF2D, EIF2S1, EIF2S2, EIF2S3, EIF3A, EIF3B, EIF3D, EIF3E, EIF3F, EIF3G,
EIF3H, EIF3I, EIF3J, EIF3K, EIF3L, EIF3M, EIF4A1, EIF4A2, EIF4A3, EIF4B, EIF4E, EIF4E1B, EIF4E2, EIF4E3, EIF4EBP1, EIF4EBP2, EIF4EBP3, EIF4ENIF1, EIF4G1, EIF4G2, EIF4G3, EIF4H, EIF5, EIF5A, EIF5A2,
EIF5B, EIF6, ELAC1, ELAC2, ELANE, ELAPOR1, ELAPOR2, ELAVL1, ELAVL2, ELAVL3, ELAVL4, ELF1, ELF3, ELF4, ELF5, ELFN1, ELFN2, ELK1, ELK3, ELK4, ELL, ELL2, ELL3, ELMO1, ELMO2,
ELMO3, ELMOD1, ELMOD2, ELMOD3, ELN, ELOF1, ELOVL1, ELOVL2, ELOVL3, ELOVL4, ELOVL5, ELOVL6, ELOVL7, ELP1, ELP2, ELP3, ELP4, ELP5, ELP6, EMB, EMBP1, EMC1, EMC10, EMC2, EMC3,
EMC4, EMC6, EMC7, EMC8, EMC9, EMD, EME1, EME2, EMG1, EMID1, EMILIN1, EMILIN2, EMILIN3, EML1, EML2, EML3, EML4, EML5, EML6, EMP2, EMP3, EMSY, EMX1, EMX2, EMX2OS,
EN1, EN2, ENAH, ENC1, ENDOD1, ENDOG, ENDOU, ENDOV, ENG, ENGASE, ENHO, ENKD1, ENKUR, ENO1, ENO1-AS1, ENO2, ENO3, ENO4, ENOPH1, ENOSF1, ENOX1, ENOX2, ENPEP, ENPP1, ENPP2,
ENPP3, ENPP4, ENPP5, ENPP7, ENSA, ENTPD1, ENTPD2, ENTPD3, ENTPD3-AS1, ENTPD4, ENTPD5, ENTPD6, ENTPD7, ENTPD8, ENTREP1, ENTREP2, ENTREP3, ENY2, EOGT, EOLA1, EOLA2, EOMES, EP300, EP400, EP400P1,
EPAS1, EPB41, EPB41L1, EPB41L2, EPB41L3, EPB41L4A, EPB41L4A-AS1, EPB41L4B, EPB41L5, EPB42, EPC1, EPC2, EPCAM, EPCIP, EPCIP-AS1, EPDR1, EPG5, EPHA1, EPHA10, EPHA2, EPHA3, EPHA4, EPHA5, EPHA6, EPHA7,
EPHA8, EPHB1, EPHB2, EPHB3, EPHB4, EPHB6, EPHX1, EPHX2, EPHX3, EPHX4, EPM2A, EPM2AIP1, EPN1, EPN2, EPN3, EPO, EPOP, EPOR, EPRS1, EPS15, EPS15L1, EPS8, EPS8L1, EPS8L2, EPS8L3,
EPSTI1, EPX, ERAL1, ERAP1, ERAP2, ERAS, ERBB2, ERBB3, ERBB4, ERBIN, ERC1, ERC2, ERCC1, ERCC2, ERCC3, ERCC4, ERCC5, ERCC6, ERCC6L, ERCC6L2, ERCC6L2-AS1, ERCC8, EREG, ERF, ERG,
ERG28, ERGIC1, ERGIC2, ERGIC3, ERH, ERI1, ERI2, ERI3, ERICH1, ERICH3, ERICH4, ERICH5, ERICH6, ERICH6B, ERLEC1, ERLIN1, ERLIN2, ERMAP, ERMARD, ERMN, ERMP1, ERN1, ERN2, ERO1A, ERO1B,
ERP29, ERP44, ERRFI1, ERV3-1, ERVFRD-1, ERVK13-1, ERVMER34-1, ESAM, ESCO1, ESCO2, ESD, ESF1, ESPL1, ESPN, ESPNL, ESR1, ESR2, ESRG, ESRP1, ESRP2, ESRRA, ESRRB, ESRRG, ESS2, ESX1,
ESYT1, ESYT2, ESYT3, ETAA1, ETF1, ETFA, ETFB, ETFDH, ETFRF1, ETHE1, ETNK1, ETNK2, ETNPPL, ETS1, ETS2, ETV1, ETV2, ETV3, ETV3L, ETV4, ETV5, ETV6, ETV7, EVA1A, EVA1B,
EVA1C, EVC, EVC2, EVI5, EVI5L, EVL, EVPL, EVPLL, EVX1, EWSR1, EXD1, EXD2, EXD3, EXO1, EXO5, EXOC1, EXOC2, EXOC3, EXOC3-AS1, EXOC3L1, EXOC3L2, EXOC3L4, EXOC4, EXOC5, EXOC6,
EXOC6B, EXOC7, EXOC8, EXOG, EXOSC1, EXOSC10, EXOSC2, EXOSC3, EXOSC4, EXOSC5, EXOSC6, EXOSC7, EXOSC8, EXOSC9, EXPH5, EXT1, EXT2, EXTL1, EXTL2, EXTL3, EYA1, EYA2, EYA3, EYA4, EZH1,
EZH2, EZR, F10, F11, F11R, F12, F13A1, F2, F2R, F2RL1, F2RL3, F3, F5, F7, F8, FA2H, FAAH, FAAH2, FAAP100, FAAP20, FAAP24, FABP1, FABP3, FABP4, FABP5,
FABP5P3, FABP6, FABP7, FADD, FADS1, FADS2, FADS3, FADS6, FAF1, FAF2, FAH, FAHD1, FAHD2A, FAHD2B, FAIM, FAIM2, FAM107A, FAM110A, FAM110B, FAM110C, FAM110D, FAM111A, FAM111B, FAM114A1, FAM114A2,
FAM117A, FAM117B, FAM120A, FAM120A2P, FAM120AOS, FAM120B, FAM120C, FAM124A, FAM124B, FAM131A, FAM131B, FAM131C, FAM133A, FAM133B, FAM135A, FAM135B, FAM138E, FAM13A, FAM13B, FAM13C, FAM149A, FAM149B1, FAM151B, FAM156A, FAM161A,
FAM161B, FAM162A, FAM162B, FAM163A, FAM163B, FAM167A, FAM167B, FAM168A, FAM168B, FAM169A, FAM169BP, FAM170B, FAM171A1, FAM171A2, FAM171B, FAM174A, FAM174B, FAM174C, FAM177A1, FAM177B, FAM178B, FAM181A, FAM181B, FAM184A, FAM184B,
FAM185A, FAM186A, FAM193A, FAM193B, FAM199X, FAM201A, FAM204A, FAM209A, FAM20A, FAM20B, FAM20C, FAM215A, FAM216A, FAM217A, FAM217B, FAM218A, FAM219A, FAM219B, FAM220A, FAM221A, FAM221B, FAM222A, FAM222B, FAM227B, FAM229B,
FAM234A, FAM234B, FAM241A, FAM241B, FAM24A, FAM24B, FAM24B-CUZD1, FAM32A, FAM3A, FAM3C, FAM41C, FAM43A, FAM43B, FAM47E, FAM47E-STBD1, FAM50A, FAM50B, FAM53A, FAM53B, FAM53C, FAM76A, FAM76B, FAM78A, FAM78B, FAM81A,
FAM86C1P, FAM86C2P, FAM86DP, FAM86EP, FAM86FP, FAM86HP, FAM89A, FAM89B, FAM8A1, FAM90A1, FAM91A1, FAM9B, FAN1, FANCA, FANCB, FANCC, FANCD2, FANCE, FANCF, FANCG, FANCI, FANCL, FANCM, FANK1, FAR1,
FAR2, FARP1, FARP2, FARS2, FARSA, FARSB, FAS, FAS-AS1, FASN, FASTK, FASTKD1, FASTKD2, FASTKD3, FASTKD5, FAT1, FAT2, FAT4, FATE1, FAU, FAXC, FAXDC2, FBF1, FBH1, FBL, FBLIM1,
FBLL1, FBLN1, FBLN2, FBLN5, FBLN7, FBN1, FBN2, FBN3, FBP1, FBP2, FBRS, FBRSL1, FBXL12, FBXL13, FBXL14, FBXL15, FBXL16, FBXL17, FBXL18, FBXL19, FBXL19-AS1, FBXL2, FBXL20, FBXL21P, FBXL22,
FBXL3, FBXL4, FBXL5, FBXL6, FBXL7, FBXL8, FBXL9P, FBXO10, FBXO11, FBXO15, FBXO16, FBXO17, FBXO2, FBXO21, FBXO22, FBXO24, FBXO25, FBXO27, FBXO28, FBXO3, FBXO30, FBXO31, FBXO32, FBXO33, FBXO34,
FBXO36, FBXO38, FBXO39, FBXO4, FBXO40, FBXO41, FBXO42, FBXO43, FBXO44, FBXO45, FBXO46, FBXO47, FBXO48, FBXO5, FBXO6, FBXO7, FBXO8, FBXO9, FBXW11, FBXW2, FBXW4, FBXW5, FBXW7, FBXW8, FBXW9,
FCAMR, FCER1G, FCER2, FCF1, FCGR2A, FCGRT, FCHO1, FCHO2, FCHSD1, FCHSD2, FCMR, FCN1, FCN3, FCRLA, FCRLB, FCSK, FDFT1, FDPS, FDX1, FDX2, FDXACB1, FDXR, FECH, FEM1A, FEM1B,
FEM1C, FEN1, FER, FER1L4, FER1L5, FER1L6-AS1, FERD3L, FERMT1, FERMT2, FERMT3, FERRY3, FES, FEV, FEZ1, FEZ2, FEZF1, FEZF2, FFAR1, FFAR2, FFAR4, FGA, FGD1, FGD2, FGD3, FGD4,
FGD5, FGD6, FGF1, FGF10, FGF11, FGF12, FGF13, FGF14, FGF14-IT1, FGF18, FGF19, FGF2, FGF20, FGF21, FGF22, FGF23, FGF3, FGF4, FGF5, FGF6, FGF8, FGF9, FGFBP1, FGFBP2, FGFBP3,
FGFR1, FGFR1OP2, FGFR2, FGFR3, FGFR4, FGFRL1, FGG, FGGY, FGL1, FGL2, FH, FHAD1, FHIP1A, FHIP1B, FHIP2A, FHIP2B, FHIT, FHL1, FHL2, FHL3, FHOD1, FHOD3, FIBCD1, FIBIN, FIBP,
FICD, FIG4, FIGLA, FIGN, FIGNL1, FILIP1, FIMP1, FIP1L1, FIRRM, FIS1, FITM1, FITM2, FIZ1, FJX1, FKBP10, FKBP11, FKBP14, FKBP15, FKBP1A, FKBP1A-SDCBP2, FKBP1B, FKBP2, FKBP3, FKBP4, FKBP5,
FKBP7, FKBP8, FKBP9, FKBPL, FKRP, FKTN, FLAD1, FLCN, FLI1, FLII, FLJ13224, FLJ16779, FLJ21408, FLJ22184, FLJ23867, FLJ30679, FLJ33534, FLJ36000, FLJ36777, FLJ37035, FLJ37201, FLJ40194, FLJ42351, FLJ42393, FLJ44511,
FLJ45079, FLJ45513, FLNA, FLNB, FLNC, FLOT2, FLRT1, FLRT2, FLT1, FLT3, FLT3LG, FLT4, FLVCR1, FLVCR1-DT, FLVCR2, FLYWCH1, FLYWCH2, FMC1, FMN1, FMN2, FMNL1, FMNL2, FMNL3, FMO4, FMO5,
FMO9P, FMR1, FN1, FN3K, FN3KRP, FNBP1, FNBP1L, FNBP4, FNDC1, FNDC11, FNDC3A, FNDC3B, FNDC4, FNDC5, FNDC8, FNIP1, FNIP2, FNTA, FNTB, FOLR2, FOS, FOSB, FOSL1, FOSL2, FOXA1,
FOXA2, FOXA3, FOXB1, FOXB2, FOXC1, FOXD1, FOXD2, FOXD3, FOXE1, FOXE3, FOXF1, FOXF2, FOXG1, FOXH1, FOXI1, FOXI2, FOXI3, FOXJ1, FOXJ2, FOXJ3, FOXK1, FOXK2, FOXL1, FOXL2, FOXL2NB,
FOXM1, FOXN1, FOXN2, FOXN3, FOXN4, FOXO1, FOXO3, FOXO4, FOXP1, FOXP2, FOXP4, FOXQ1, FOXRED1, FOXRED2, FOXS1, FPGS, FPGT, FPGT-TNNI3K, FPR3, FRA10AC1, FRAS1, FRAT1, FRAT2, FREM1, FREM2,
FREM3, FRG1, FRG1BP, FRG2C, FRK, FRMD3, FRMD4B, FRMD5, FRMD6-AS1, FRMD8, FRMPD1, FRMPD2, FRMPD4, FRRS1, FRRS1L, FRS2, FRS3, FRY, FRYL, FRZB, FSAF1, FSBP, FSCN1, FSD1, FSD1L,
FSD2, FSIP1, FSIP2, FST, FSTL1, FSTL3, FSTL4, FSTL5, FTCD, FTCDNL1, FTH1, FTL, FTLP10, FTO, FTSJ1, FTSJ3, FTX, FUBP1, FUBP3, FUCA1, FUCA2, FUNDC1, FUNDC2, FUOM, FURIN,
FUS, FUT1, FUT2, FUT3, FUT4, FUT5, FUT6, FUT7, FUT8, FUT9, FUZ, FXN, FXR1, FXR2, FXYD1, FXYD2, FXYD3, FXYD4, FXYD5, FXYD6, FXYD6-FXYD2, FXYD7, FYB2, FYCO1, FYN,
FYTTD1, FZD1, FZD10, FZD2, FZD3, FZD4, FZD5, FZD6, FZD7, FZD8, FZD9, FZR1, G0S2, G2E3, G3BP1, G3BP2, G6PC1, G6PC2, G6PC3, G6PD, GAA, GAB1, GAB2, GAB3, GAB4,
GABARAP, GABARAPL1, GABARAPL2, GABBR2, GABPA, GABPB1, GABPB1-IT1, GABPB2, GABRA1, GABRA2, GABRA3, GABRA4, GABRA5, GABRB1, GABRB2, GABRB3, GABRD, GABRE, GABRG1, GABRG2, GABRG3, GABRQ, GABRR1, GABRR2, GAD1,
GAD2, GADD45A, GADD45B, GADD45G, GADD45GIP1, GADL1, GAGE10, GAK, GAL, GAL3ST1, GAL3ST2, GAL3ST3, GAL3ST4, GALC, GALE, GALK1, GALK2, GALM, GALNS, GALNT10, GALNT11, GALNT12, GALNT13, GALNT14, GALNT15,
GALNT16, GALNT18, GALNT2, GALNT3, GALNT4, GALNT5, GALNT6, GALNT7, GALNT8, GALNT9, GALNTL6, GALR1, GALR2, GALR3, GALT, GAMT, GAN, GANAB, GANC, GAP43, GAPDH, GAPDHS, GAPVD1, GAR1, GAREM1,
GAREM2, GARIN1A, GARIN1B, GARIN3, GARIN4, GARIN5A, GARIN5B, GARRE1, GARS1, GART, GAS1, GAS2, GAS2L1, GAS2L2, GAS2L3, GAS5, GAS6, GAS7, GASK1A, GASK1B, GAST, GATA1, GATA2, GATA3, GATA4,
GATA5, GATA6, GATAD1, GATAD2A, GATAD2B, GATB, GATC, GATD3, GATM, GBA1, GBA1LP, GBA2, GBE1, GBF1, GBGT1, GBP4, GBX1, GBX2, GCA, GCAT, GCC1, GCC2, GCDH, GCFC2, GCGR,
GCH1, GCHFR, GCKR, GCLC, GCLM, GCM1, GCM2, GCN1, GCNA, GCNT1, GCNT2, GCNT7, GCOM1, GCSH, GDAP1, GDAP1L1, GDAP2, GDE1, GDF1, GDF10, GDF11, GDF15, GDF3, GDF5, GDF6,
GDF7, GDF9, GDI1, GDI2, GDNF, GDPD1, GDPD2, GDPD3, GDPD4, GDPD5, GDPGP1, GEM, GEMIN2, GEMIN4, GEMIN5, GEMIN6, GEMIN7, GEMIN8, GEMIN8P4, GEN1, GET3, GET4, GFAP, GFER, GFI1,
GFI1B, GFM1, GFM2, GFOD1, GFOD2, GFPT1, GFPT2, GFRA1, GFRA2, GFRA3, GFRA4, GGA1, GGA2, GGA3, GGACT, GGCT, GGCX, GGH, GGN, GGNBP1, GGNBP2, GGPS1, GGT1, GGT7, GGTA1P,
GH1, GH2, GHDC, GHITM, GHR, GHRH, GHRL, GHRLOS, GHSR, GID4, GID8, GIGYF1, GIGYF2, GIMAP4, GIMAP5, GIMAP6, GIN1, GINM1, GINS1, GINS2, GINS3, GINS4, GIPC1, GIPC2, GIPC3,
GIPR, GIT1, GIT2, GJA1, GJA10, GJA3, GJA4, GJB1, GJB2, GJB3, GJB5, GJB6, GJC1, GJC2, GJC3, GJD2, GJD3, GJD4, GK, GK5, GKAP1, GLA, GLB1, GLB1L, GLB1L2,
GLB1L3, GLCCI1, GLCE, GLDC, GLDN, GLE1, GLG1, GLI1, GLI2, GLI3, GLI4, GLIPR1, GLIPR1L1, GLIPR1L2, GLIPR2, GLIS1, GLIS2, GLIS3, GLMN, GLMP, GLO1, GLOD4, GLOD5, GLP1R, GLP2R,
GLRA1, GLRA2, GLRA3, GLRB, GLRX, GLRX2, GLRX3, GLRX5, GLS, GLS2, GLT1D1, GLT6D1, GLT8D1, GLT8D2, GLTP, GLTPD2, GLUD1, GLUD2, GLUL, GLYAT, GLYATL1, GLYCTK, GLYR1, GM2A, GMCL1,
GMDS, GMEB1, GMEB2, GMFB, GMFG, GMIP, GMNC, GMNN, GMPPA, GMPPB, GMPR, GMPR2, GMPS, GNA11, GNA12, GNA13, GNAI1, GNAI2, GNAI3, GNAL, GNAO1, GNAO1-AS1, GNAQ, GNAS, GNAS-AS1,
GNAT1, GNAT2, GNAT3, GNAZ, GNB1, GNB1L, GNB2, GNB3, GNB4, GNB5, GNG10, GNG11, GNG12, GNG13, GNG2, GNG3, GNG4, GNG5, GNG7, GNG8, GNGT2, GNL2, GNL3, GNL3L, GNMT,
GNPAT, GNPDA1, GNPDA2, GNPNAT1, GNPTAB, GNPTG, GNRH2, GNRHR2, GNS, GOLGA1, GOLGA2, GOLGA3, GOLGA4, GOLGA5, GOLGA7, GOLGA7B, GOLGA8A, GOLGA8B, GOLGB1, GOLIM4, GOLM1, GOLM2, GOLPH3, GOLPH3L, GOLT1A,
GOLT1B, GON4L, GON7, GOPC, GORAB, GORASP1, GORASP2, GOSR1, GOSR2, GOT1, GOT1L1, GOT2, GP1BA, GP1BB, GP6, GP9, GPA33, GPAA1, GPALPP1, GPAM, GPAT3, GPAT4, GPATCH1, GPATCH11, GPATCH2,
GPATCH2L, GPATCH3, GPATCH4, GPATCH8, GPBAR1, GPBP1, GPBP1L1, GPC1, GPC2, GPC3, GPC4, GPC5, GPC6, GPCPD1, GPD1, GPD1L, GPD2, GPER1, GPHA2, GPHN, GPHRA, GPHRB, GPI, GPIHBP1, GPKOW,
GPLD1, GPM6A, GPM6B, GPN1, GPN2, GPN3, GPNMB, GPR101, GPR107, GPR108, GPR119, GPR12, GPR132, GPR135, GPR137, GPR137B, GPR137C, GPR139, GPR142, GPR143, GPR146, GPR148, GPR149, GPR150, GPR151,
GPR152, GPR153, GPR155, GPR157, GPR158, GPR15LG, GPR160, GPR161, GPR162, GPR17, GPR173, GPR176, GPR179, GPR180, GPR183, GPR19, GPR20, GPR21, GPR25, GPR26, GPR27, GPR3, GPR31, GPR32, GPR33,
GPR35, GPR37, GPR37L1, GPR39, GPR4, GPR45, GPR50, GPR52, GPR55, GPR6, GPR61, GPR62, GPR63, GPR68, GPR75, GPR75-ASB3, GPR78, GPR83, GPR84, GPR85, GPR87, GPR88, GPRASP1, GPRASP2, GPRASP3

Gene list: HDAC2
histone deacetylase 2. This gene product belongs to the histone deacetylase family. Histone deacetylases act via the formation of large multiprotein complexes, and are responsible for the deacetylation of lysine residues at the N-terminal regions of core histones (H2A, H2B, H3 and H4). This protein forms transcriptional repressor complexes by associating with many different proteins, including YY1, a mammalian zinc-finger transcription factor. Thus, it plays an important role in transcriptional regulation, cell cycle progression and developmental events. Alternative splicing results in multiple transcript variants. [provided by RefSeq, Apr 2010] (NCBI Entrez Gene Database, 3066)
Link: http://www.ncbi.nlm.nih.gov/gene/3066
